Seizures
Homo sapiens, Harmonizome dataset DisGeNET Gene-Disease Associations

Seizures are an intermittent abnormality of the central nervous system due to a sudden, excessive, disorderly discharge of cerebral neurons and characterized clinically by some combination of disturbance of sensation, loss of consciousness, impairment of psychic function, or convulsive movements. The term epilepsy is used to describe chronic, recurrent seizures. (Human Phenotype Ontology, HP_0001250)

Link: https://www.disgenet.org/browser/0/1/0/C1843140
Set type: disease
Association: gene-disease associations curated from genetic association studies
Measurement: genetic association by data aggregation from genome-wide association and other genetic association studies

Genes (9):
CHRNA2, DIAPH1, EXT2, KCNQ2, KCNQ3, MT-ATP6, PRRT2, SCN2A, SCN8A
